GOBP_AMINO_ACID_NEUROTRANSMITTER_REUPTAKE
Homo sapiens, MSigDB 2026.2.Hs, GO biological process

amino acid neurotransmitter reuptake

Exact source: GO:0051933

Members (8):
- ATP1A2 (ATPase Na+/K+ transporting subunit alpha 2)
- ITGB1 (integrin subunit beta 1)
- PER2 (period circadian regulator 2)
- SLC17A8 (solute carrier family 17 member 8)
- SLC6A1 (solute carrier family 6 member 1)
- SLC6A11 (solute carrier family 6 member 11)
- SLC6A12 (solute carrier family 6 member 12)
- SLC6A13 (solute carrier family 6 member 13)
